microautophagy
Sus scrofa, Gene Ontology annotations

A type of autophagy where cytosolic components are ingested by late endosomes, lysosomes or yeast-type lytic vacuoles by direct invagination of the compartment membrane without prior sequestration into an autophagosome. The engulfing membranes fuse, resulting in the lysosomal delivery of the cargo wrapped in a single membrane derived from the invaginated lysosomal membrane.

Identifier: GO:0016237
Parent terms: is a autophagy
Child terms with annotated genes: piecemeal microautophagy of the nucleus (16); late endosomal microautophagy (3)
Aspect: biological process
Evidence codes: IEA electronic annotation

Genes annotated directly (1):
- ATG4B (autophagy related 4B cysteine peptidase): involved in, IEA

Further genes annotated to more specific terms (18):
- ATG2A (autophagy related 2A)
- ATG2B (autophagy related 2B)
- ATG4A (autophagy related 4A cysteine peptidase)
- ATG4C (autophagy related 4C cysteine peptidase)
- ATG4D (autophagy related 4D cysteine peptidase)
- ATG5 (autophagy related 5)
- ATG7 (autophagy related 7)
- ATG9A (autophagy related 9A)
- ATG9B (autophagy related 9B)
- HSPA8 (heat shock protein family A (Hsp70) member 8)
- RB1CC1 (RB1 inducible coiled-coil 1)
- SNX30 (sorting nexin family member 30)
- SNX7 (sorting nexin 7)
- ULK1 (unc-51 like autophagy activating kinase 1)
- ULK2 (unc-51 like autophagy activating kinase 2)
- ULK3 (unc-51 like kinase 3)
- VPS4A (vacuolar protein sorting 4 homolog A)
- VPS4B (vacuolar protein sorting 4 homolog B)
